GO term: metal ion transmembrane transporter activity
Species: Pseudomonas aeruginosa PAO1
Database: Gene Ontology annotations
Description: Enables the transfer of metal ions from one side of a membrane to the other.
Identifier: GO:0046873
Parent terms: is a monoatomic cation transmembrane transporter activity
Child terms with annotated genes: potassium ion transmembrane transporter activity (14); sodium ion transmembrane transporter activity (20); calcium ion transmembrane transporter activity (3); magnesium ion transmembrane transporter activity (5); transition metal ion transmembrane transporter activity (18); metal cation:monoatomic cation antiporter activity (16)
Aspect: molecular function
Evidence codes: IBA biological aspect of ancestor; IEA electronic annotation

Genes annotated directly (2):
- PA4629 (hypothetical protein): enables, IEA; IBA
- PA4467 (hypothetical protein): enables, IEA; IBA

Genes annotated directly: enables, IEA (5):
PA4334 corA cmaX PA0809 PA1873

Further genes annotated to more specific terms (53):
- PA3963 (transporter)
- PA3641 (amino acid permease)
- mgtE (Mg transporter MgtE)
- PA3573 (major facilitator superfamily transporter)
- PA1297 (metal transporter)
- gltS (glutamate/sodium ion symporter GltS)
- PA1055 (monovalent cation/H+ antiporter subunit C)
- kdpF (potassium-transporting ATPase subunit F)
- PA1058 (monovalent cation/H+ antiporter subunit F)
- PA3660 (sodium/hydrogen antiporter)
- PA1190 (hypothetical protein)
- PA1054 (monovalent cation/H+ antiporter subunit A)
- PA3851 (hypothetical protein)
- PA4822 (hypothetical protein)
- kdpB (potassium-transporting ATPase subunit B)
- PA4358 (ferrous iron transporter B)
- PA5498 (adhesin)
- PA1496 (potassium channel)
- PA4136 (major facilitator superfamily transporter)
- trkH (potassium uptake protein TrkH)
- znuC (zinc transporter ZnuC)
- PA1056 (monovalent cation/H+ antiporter subunit D)
- kdpC (potassium-transporting ATPase subunit C)
- PA3233 (hypothetical protein)
- PA2604 (hypothetical protein)
- znuB (zinc ABC transporter permease)
- PA5021 (sodium/hydrogen antiporter)
- PA3920 (metal transporting P-type ATPase)
- kup (potassium transport system protein kup)
- PA3538 (ABC transporter ATP-binding protein)
- PA3739 (sodium/hydrogen antiporter)
- kefB (glutathione-regulated potassium-efflux system protein KefB)
- PA3690 (metal-transporting P-type ATPase)
- PA2135 (transporter)
- kdpA (potassium-transporting ATPase subunit A)
- PA2910 (manganese efflux pump MntP)
- PA2533 (sodium:alanine symporter)
- PA2435 (cation-transporting P-type ATPase)
- nhaP (Na+/H+ antiporter NhaP)
- PA5473 (hypothetical protein)
- mgtA (Mg(2+) transport ATPase)
- PA5248 (hypothetical protein)
- nhaB (Na(+)/H(+) antiporter NhaB)
- PA1057 (monovalent cation/H+ antiporter subunit E)
- PA1059 (monovalent cation/H+ antiporter subunit G)
- PA1549 (cation-transporting P-type ATPase)
- PA0397 (cation efflux system protein)
- PA2042 (serine/threonine transporter SstT)
- PA0216 (malonate transporter MadM)
- PA1429 (cation-transporting P-type ATPase)
- trkA (potassium transporter inner membrane associated protein)
- PA2252 (AGCS sodium/alanine/glycine symporter)
- putP (sodium/proline symporter PutP)
